Set: HP_ABNORMAL_CIRCULATING_INSULIN_LIKE_GROWTH_FACTOR_1_CONCENTRATION
Species: Homo sapiens
Database: MSigDB 2026.2.Hs, Human Phenotype Ontology
Description: Abnormal circulating insulin-like growth factor 1 concentration. An anomalous level of insulin-like growth factor 1 (IGF1) in the blood circulation. [https://orcid.org/0000-0002-0736-9199]
Exact source: HP:0030352

Members (38):
- ADAT3 (adenosine deaminase tRNA specific 3)
- AIP (AHR interacting HSP90 co-chaperone)
- ALG12 (ALG12 alpha-1,6-mannosyltransferase)
- BNIP1 (BCL2 interacting protein 1)
- CDK4 (cyclin dependent kinase 4)
- CTSK (cathepsin K)
- DCAF17 (DDB1 and CUL4 associated factor 17)
- DNA2 (DNA replication helicase/nuclease 2)
- GALT (galactose-1-phosphate uridylyltransferase)
- GH1 (growth hormone 1)
- GHR (growth hormone receptor)
- GHRHR (growth hormone releasing hormone receptor)
- GHSR (growth hormone secretagogue receptor)
- GLI2 (GLI family zinc finger 2)
- GPR101 (G protein-coupled receptor 101)
- HPGD (15-hydroxyprostaglandin dehydrogenase)
- IGF1 (insulin like growth factor 1)
- IGF1R (insulin like growth factor 1 receptor)
- IGFALS (insulin like growth factor binding protein acid labile subunit)
- KIAA0753 (KIAA0753)
- MCTP2 (multiple C2 and transmembrane domain containing 2)
- MED12 (mediator complex subunit 12)
- MEN1 (menin 1)
- MPDU1 (mannose-P-dolichol utilization defect 1)
- NFKB2 (nuclear factor kappa B subunit 2)
- OTX2 (orthodenticle homeobox 2)
- PDE11A (phosphodiesterase 11A)
- PGM1 (phosphoglucomutase 1)
- PRKAR1A (protein kinase cAMP-dependent type I regulatory subunit alpha)
- PTBP1 (polypyrimidine tract binding protein 1)
- RBM28 (RNA binding motif protein 28)
- ROBO1 (roundabout guidance receptor 1)
- SIK3 (SIK family kinase 3)
- SLC35C1 (solute carrier family 35 member C1)
- SLCO2A1 (solute carrier organic anion transporter family member 2A1)
- SMPD1 (sphingomyelin phosphodiesterase 1)
- SOX3 (SRY-box transcription factor 3)
- STAT5B (signal transducer and activator of transcription 5B)
